Streptococcus equinus: curated Gene Ontology annotations
Source: UniProt-GOA
Evidence codes: ISS sequence or structural similarity

phosphoenolpyruvate-protein phosphotransferase activity (molecular function, GO:0008965)
- ptsI (Phosphoenolpyruvate-protein phosphotransferase): enables, ISS
